Organism: Xenopus tropicalis
Source: Alliance of Genome Resources disease annotations
Further genes annotated only to more specific terms: 328
Evidence codes: IEA electronic annotation

Associated genes (256):
- fut2: implicated via orthology, IEA based on FUT2 (Hsa)
- LOC108646250: marker via orthology, IEA based on C3 (Rno)
- cdhr3: implicated via orthology, IEA based on CDHR3 (Hsa)
- pck1: marker via orthology, IEA based on Pck1 (Rno)
- ptger2 (prostaglandin E receptor 2): marker via orthology, IEA based on Ptger2 (Rno)
- xrn1: implicated via orthology, IEA based on XRN1 (Hsa)
- XB5810166 (uncharacterized XB5810166): marker via orthology, IEA based on Crp (Rno)
- bax: marker via orthology, IEA based on Bax (Rno)
- amer1: implicated via orthology, IEA based on AMER1 (Hsa)
- timp3: marker via orthology, IEA based on Timp3 (Rno)
- LOC100494743: marker via orthology, IEA based on Icam1 (Rno)
- LOC100485405: marker via orthology, IEA based on Muc2 (Rno)
- slc11a1: implicated via orthology, IEA based on SLC11A1 (Hsa)
- gclc: implicated via orthology, IEA based on GCLC (Hsa)
- tbxa2r: implicated via orthology, IEA based on Tbxa2r (Rno)
- sparc: marker via orthology, IEA based on Sparc (Rno)
- abcc2: marker via orthology, IEA based on Abcc2 (Rno)
- abo.2: implicated via orthology, IEA based on ABO (Hsa)
- atf2: marker via orthology, IEA based on Atf2 (Rno)
- LOC100497496: implicated via orthology, IEA based on CFH (Hsa)
- LOC100497914 (complement C3): marker via orthology, IEA based on C3 (Rno)
- serpinf1: marker via orthology, IEA based on SERPINF1 (Hsa)
- aicda: marker via orthology, IEA based on AICDA (Hsa)
- nos3: marker via orthology, IEA based on Nos3 (Rno)
- erbb2: marker via orthology, IEA based on ERBB2 (Hsa)
- ptger1: marker via orthology, IEA based on Ptger1 (Rno)
- ptx3 (pentraxin 3): implicated via orthology, IEA based on PTX3 (Hsa)
- gpt: marker via orthology, IEA based on Gpt (Rno)
- itga2b: implicated via orthology, IEA based on Itga2b (Rno)
- f7 (coagulation factor 7 (serum prothrombin conversion accelerator)): marker via orthology, IEA based on F7 (Rno)
- LOC100497748 (thrombomodulin): marker via orthology, IEA based on Thbd (Rno) | implicated via orthology, IEA based on THBD (Hsa)
- nr3c1: implicated via orthology, IEA based on Nr3c1 (Rno)
- hspd1 (heat shock protein family D (Hsp60) member 1): marker via orthology, IEA based on Hspd1 (Rno)
- LOC101734865: implicated via orthology, IEA based on ABO (Hsa)
- plat: implicated via orthology, IEA based on PLAT (Hsa)
- gsr: marker via orthology, IEA based on Gsr (Rno)
- crp.2: marker via orthology, IEA based on CRP (Hsa), Crp (Rno) | implicated via orthology, IEA based on CRP (Hsa)
- abcb11.2: marker via orthology, IEA based on Abcb11 (Rno)
- LOC100494747: marker via orthology, IEA based on Muc2 (Rno)
- fga: implicated via orthology, IEA based on Fga (Rno)
- LOC100489735: marker via orthology, IEA based on Mmp3 (Rno)
- tirap: implicated via orthology, IEA based on TIRAP (Hsa)
- lpcat1: marker via orthology, IEA based on Lpcat1 (Rno)
- pla2g7: marker via orthology, IEA based on Pla2g7 (Rno)
- slc26a9: implicated via orthology, IEA based on SLC26A9 (Hsa)
- LOC100494132 (Fc receptor-like protein 6): implicated via orthology, IEA based on FCGR2A (Hsa)
- gfer: marker via orthology, IEA based on Gfer (Rno)
- aldoa: marker via orthology, IEA based on Aldoa (Rno)
- fgf7: implicated via orthology, IEA based on FGF7 (Hsa)
- egfr: marker via orthology, IEA based on EGFR (Hsa)
- adra2a: marker via orthology, IEA based on Adra2a (Rno)
- dock8: implicated via orthology, IEA based on DOCK8 (Hsa)
- ltc4s: marker via orthology, IEA based on Ltc4s (Rno)
- akt1: marker via orthology, IEA based on Akt1 (Rno)
- LOC116406858: implicated via orthology, IEA based on FCGR2A (Hsa)
- tlr2: marker via orthology, IEA based on TLR2 (Hsa) | implicated via orthology, IEA based on Tlr2 (Rno)
- ass1: marker via orthology, IEA based on Ass1 (Rno)
- agtr2: marker via orthology, IEA based on Agtr2 (Rno)
- LOC100494113 (mucin-2): marker via orthology, IEA based on Muc2 (Rno)
- LOC108644479: marker via orthology, IEA based on Crp (Rno)
- mx1: marker via orthology, IEA based on MX1 (Hsa)
- hamp (hepcidin 1): marker via orthology, IEA based on HAMP (Hsa)
- igfbp1: marker via orthology, IEA based on Igfbp1 (Rno)
- serpine1: marker via orthology, IEA based on Serpine1 (Rno)
- LOC100492966: marker via orthology, IEA based on C3 (Rno)
- LOC101730495: marker via orthology, IEA based on Crp (Rno)
- socs3: marker via orthology, IEA based on Socs3 (Rno)
- mc4r: marker via orthology, IEA based on Mc4r (Rno)
- bpi: marker via orthology, IEA based on Lbp (Rno)
- ccl5: marker via orthology, IEA based on Ccl5 (Rno)
- casp3.2: marker via orthology, IEA based on Casp3 (Rno)
- LOC101730710: implicated via orthology, IEA based on GSTP1 (Hsa)
- ccnd2: marker via orthology, IEA based on CCND2 (Hsa)
- fcgr1: implicated via orthology, IEA based on FCGR2A (Hsa)
- fcrla: implicated via orthology, IEA based on FCGR2A (Hsa)
- gch1: marker via orthology, IEA based on Gch1 (Rno)
- LOC100491547: marker via orthology, IEA based on Mmp3 (Rno)
- fcrlb: implicated via orthology, IEA based on FCGR2A (Hsa)
- npy: implicated via orthology, IEA based on Npy (Rno)
- bcl2: marker via orthology, IEA based on Bcl2 (Rno)
- LOC116406760: implicated via orthology, IEA based on ABO (Hsa)
- LOC100485197: marker via orthology, IEA based on Muc2 (Rno)
- cbs: marker via orthology, IEA based on Cbs (Rno)
- igfbp5: marker via orthology, IEA based on Igfbp5 (Rno)
- f3: implicated via orthology, IEA based on F3 (Hsa), F3 (Rno)
- slc7a5: marker via orthology, IEA based on Slc7a5 (Rno)
- birc2 (baculoviral IAP repeat containing 2): implicated via orthology, IEA based on BIRC3 (Hsa)
- LOC100489587 (C-reactive protein): marker via orthology, IEA based on Crp (Rno)
- f5: marker via orthology, IEA based on F5 (Rno)
- ghr: marker via orthology, IEA based on Ghr (Rno)
- csf3: implicated via orthology, IEA based on CSF3 (Hsa) | marker via orthology, IEA based on Csf3 (Rno)
- mapk14: marker via orthology, IEA based on Mapk14 (Rno)
- pcsk2: marker via orthology, IEA based on Pcsk2 (Rno)
- il1b: marker via orthology, IEA based on Il1b (Rno) | implicated via orthology, IEA based on IL1B (Hsa)
- tbxas1: implicated via orthology, IEA based on Tbxas1 (Rno)
- mbl2: implicated via orthology, IEA based on MBL2 (Hsa) | marker via orthology, IEA based on MBL2 (Hsa)
- slc18a3 (solute carrier family 18 (vesicular acetylcholine transporter), member 3): marker via orthology, IEA based on Slc18a3 (Rno)
- apoe: implicated via orthology, IEA based on APOE (Hsa)
- pdcd1: marker via orthology, IEA based on PDCD1 (Hsa)
- LOC100494460: implicated via orthology, IEA based on FCGR2A (Hsa)
- adamts1: marker via orthology, IEA based on Adamts1 (Rno)
- drd1: implicated via orthology, IEA based on dop-1 (Cel)
- mhc2-daa: implicated via orthology, IEA based on HLA-DQA1 (Hsa)
- mhc2-dab (major histocompatibility complex, class II, DA beta): implicated via orthology, IEA based on HLA-DQB1 (Hsa), HLA-DRB1 (Hsa)
- slc38a5: marker via orthology, IEA based on Slc38a5 (Rno)
- ptafr: implicated via orthology, IEA based on Ptafr (Rno)
- bpil: marker via orthology, IEA based on LBP (Hsa), Lbp (Rno); IEA based on LBP (Hsa) | implicated via orthology, IEA based on LBP (Hsa)
- LOC100492134: marker via orthology, IEA based on C3 (Rno)
- vcam1 (vascular cell adhesion molecule 1): marker via orthology, IEA based on Vcam1 (Rno)
- LOC100487769: marker via orthology, IEA based on Crp (Rno)
- XB5886928 (uncharacterized XB5886928): marker via orthology, IEA based on Crp (Rno)
- tff3.5: marker via orthology, IEA based on TFF2 (Hsa)
- crp.1: marker via orthology, IEA based on CRP (Hsa), Crp (Rno) | implicated via orthology, IEA based on CRP (Hsa)
- actc1: marker via orthology, IEA based on Actc1 (Rno)
- gab1: implicated via orthology, IEA based on GAB1 (Hsa)
- igfals: marker via orthology, IEA based on Igfals (Rno)
- cybb (cytochrome b-245, beta polypeptide): marker via orthology, IEA based on CYBB (Hsa)
- LOC100492329: marker via orthology, IEA based on Muc2 (Rno)
- LOC100491968: marker via orthology, IEA based on C3 (Rno)
- slc38a3: marker via orthology, IEA based on Slc38a3 (Rno)
- duox2: marker via orthology, IEA based on DUOX2 (Hsa)
- LOC101731336: marker via orthology, IEA based on PLAUR (Hsa)
- slc6a4: implicated via orthology, IEA based on SLC6A4 (Hsa)
- tff3.3: marker via orthology, IEA based on TFF2 (Hsa)
- LOC100491214: marker via orthology, IEA based on Mmp3 (Rno)
- cdnf: implicated via orthology, IEA based on manf-1 (Cel)
- foxp3: marker via orthology, IEA based on Foxp3 (Rno)
- apcs.3: marker via orthology, IEA based on CRP (Hsa), Crp (Rno) | implicated via orthology, IEA based on CRP (Hsa)
- hmgb1: marker via orthology, IEA based on Hmgb1 (Rno)
- il10: marker via orthology, IEA based on IL10 (Hsa), Il10 (Rno) | implicated via orthology, IEA based on Il10 (Rno)
- slc22a2: implicated via orthology, IEA based on Slc22a1 (Rno), Slc22a2 (Rno)
- LOC100489659: marker via orthology, IEA based on Crp (Rno)
- LOC100485927: marker via orthology, IEA based on TLR2 (Hsa) | implicated via orthology, IEA based on Tlr2 (Rno)
- ptgs2: marker via orthology, IEA based on Ptgs2 (Rno)
- vwf: marker via orthology, IEA based on Vwf (Rno)
- ltb4r: marker via orthology, IEA based on LTB4R (Hsa)
- hmox1: marker via orthology, IEA based on HMOX1 (Hsa), Hmox1 (Rno)
- LOC100498223: marker via orthology, IEA based on Muc2 (Rno)
- ace: implicated via orthology, IEA based on ACE (Hsa) | marker via orthology, IEA based on Ace (Rno)
- fas: marker via orthology, IEA based on Fas (Rno)
- acvr1b: marker via orthology, IEA based on ACVR1B (Hsa)
- f8: marker via orthology, IEA based on F8 (Rno)
- mthfr: implicated via orthology, IEA based on MTHFR (Hsa)
- cd14: marker via orthology, IEA based on Cd14 (Rno)
- LOC100497756: marker via orthology, IEA based on Muc2 (Rno)
- fgf2: implicated via orthology, IEA based on FGF2 (Hsa)
- LOC100488960: marker via orthology, IEA based on Mt2 (Rno)
- LOC100492907: implicated via orthology, IEA based on ABO (Hsa)
- sdc4: implicated via orthology, IEA based on Sdc4 (Rno)
- epo: implicated via orthology, IEA based on EPO (Hsa)
- proc: implicated via orthology, IEA based on PROC (Hsa)
- LOC100485637: marker via orthology, IEA based on Myh6 (Rno), Myh7 (Rno)
- drd5: implicated via orthology, IEA based on dop-1 (Cel)
- igf1: marker via orthology, IEA based on Igf1 (Rno)
- ptgds: marker via orthology, IEA based on LCN2 (Hsa)
- ptger4: marker via orthology, IEA based on Ptger4 (Rno)
- slc6a14.2: implicated via orthology, IEA based on SLC6A14 (Hsa)
- muc2: marker via orthology, IEA based on Muc2 (Rno)
- LOC100491571: implicated via orthology, IEA based on ABO (Hsa)
- LOC100490280: marker via orthology, IEA based on Muc2 (Rno)
- mif: marker via orthology, IEA based on Mif (Rno)
- relb: implicated via orthology, IEA based on Dif (Dme)
- cish: implicated via orthology, IEA based on CISH (Hsa)
- LOC100498375: marker via orthology, IEA based on Muc2 (Rno)
- apoa1: implicated via orthology, IEA based on APOA1 (Hsa), Apoa1 (Rno)
- adipoq: marker via orthology, IEA based on Adipoq (Rno)
- ltc4s.2: marker via orthology, IEA based on Ltc4s (Rno)
- itgb3: implicated via orthology, IEA based on Itgb3 (Rno)
- LOC100491693: implicated via orthology, IEA based on TIRAP (Hsa)
- mapk8: marker via orthology, IEA based on MAPK8 (Hsa), Mapk8 (Rno)
- LOC100489750: marker via orthology, IEA based on Crp (Rno)
- slc6a14: implicated via orthology, IEA based on SLC6A14 (Hsa)
- cxcr2 (C-X-C motif chemokine receptor 2): implicated via orthology, IEA based on CXCR1 (Hsa)
- duox1: marker via orthology, IEA based on DUOX2 (Hsa)
- slc9a3: implicated via orthology, IEA based on SLC9A3 (Hsa)
- LOC100490385: implicated via orthology, IEA based on GSTP1 (Hsa)
- nfe2l2 (NFE2 like bZIP transcription factor 2): marker via orthology, IEA based on Nfe2l2 (Rno)
- bche: implicated via orthology, IEA based on BCHE (Hsa)
- rela: implicated via orthology, IEA based on Dif (Dme)
- sftpb: implicated via orthology, IEA based on SFTPB (Hsa)
- abo.4: implicated via orthology, IEA based on ABO (Hsa)
- stat5b (signal transducer and activator of transcription 5B): implicated via orthology, IEA based on Stat5b (Rno)
- cpb2: marker via orthology, IEA based on Cpb2 (Rno)
- LOC101734099: marker via orthology, IEA based on C3 (Rno)
- hmgcr: implicated via orthology, IEA based on HMGCR (Hsa)
- ptgis: implicated via orthology, IEA based on Ptgis (Rno)
- ache: implicated via orthology, IEA based on ACHE (Hsa)
- tusc3: implicated via orthology, IEA based on ZK686.3 (Cel)
- asl: marker via orthology, IEA based on Asl (Rno)
- pcsk4: implicated via orthology, IEA based on kpc-1 (Cel)
- ep300: marker via orthology, IEA based on Ep300 (Rno)
- drd1c: implicated via orthology, IEA based on dop-1 (Cel)
- LOC105946938: marker via orthology, IEA based on Il1b (Rno) | implicated via orthology, IEA based on IL1B (Hsa)
- pten: marker via orthology, IEA based on PTEN (Hsa)
- tff3.8: marker via orthology, IEA based on TFF2 (Hsa)
- c3: marker via orthology, IEA based on C3 (Rno)
- LOC116412419: marker via orthology, IEA based on PLAUR (Hsa)
- mt3: marker via orthology, IEA based on Mt3 (Rno)
- XB5857568: implicated via orthology, IEA based on APOA1 (Hsa), Apoa1 (Rno)
- LOC116406860: implicated via orthology, IEA based on FCGR2A (Hsa)
- ptpn11: implicated via orthology, IEA based on PTPN11 (Hsa)
- edn1: marker via orthology, IEA based on Edn1 (Rno)
- cd40: marker via orthology, IEA based on CD40 (Hsa)
- LOC100494645: marker via orthology, IEA based on Crp (Rno)
- LOC100485356: marker via orthology, IEA based on Muc2 (Rno)
- mme: implicated via orthology, IEA based on Mme (Rno)
- LOC100487812: implicated via orthology, IEA based on FUT2 (Hsa)
- manf: implicated via orthology, IEA based on manf-1 (Cel)
- bpi5 (bactericidal permeability increasing protein 5): marker via orthology, IEA based on Lbp (Rno)
- casp1: implicated via orthology, IEA based on Casp1 (Rno)
- svep1l: implicated via orthology, IEA based on CFH (Hsa)
- ptger3: marker via orthology, IEA based on Ptger3 (Rno)
- c5ar1: marker via orthology, IEA based on C5ar1 (Rno)
- casp9: marker via orthology, IEA based on Casp9 (Rno)
- thbd: marker via orthology, IEA based on Thbd (Rno) | implicated via orthology, IEA based on THBD (Hsa)
- tf (transferrin): implicated via orthology, IEA based on LTF (Hsa)
- LOC100491908: implicated via orthology, IEA based on ABO (Hsa)
- LOC100490829: marker via orthology, IEA based on Crp (Rno)
- pcsk5: implicated via orthology, IEA based on kpc-1 (Cel)
- LOC101731406: marker via orthology, IEA based on PLAUR (Hsa)
- furin: implicated via orthology, IEA based on kpc-1 (Cel)
- LOC100494295: implicated via orthology, IEA based on BCHE (Hsa)
- atm: marker via orthology, IEA based on ATM (Hsa)
- apcs.2: marker via orthology, IEA based on CRP (Hsa), Crp (Rno) | implicated via orthology, IEA based on CRP (Hsa)
- tnf: implicated via orthology, IEA based on TNF (Hsa), Tnf (Rno) | marker via orthology, IEA based on Tnf (Rno)
- magt1: implicated via orthology, IEA based on ZK686.3 (Cel)
- cebpb: marker via orthology, IEA based on Cebpb (Rno)
- muc6: marker via orthology, IEA based on MUC6 (Hsa)
- egf: marker via orthology, IEA based on EGF (Hsa)
- pparg: marker via orthology, IEA based on Pparg (Rno)
- pcsk1 (proprotein convertase subtilisin/kexin type 1): marker via orthology, IEA based on Pcsk1 (Rno)
- LOC100494903: marker via orthology, IEA based on Icam1 (Rno)
- LOC100497569 (galactoside 2-alpha-L-fucosyltransferase 2): implicated via orthology, IEA based on FUT2 (Hsa)
- apob: marker via orthology, IEA based on Apob (Rno)
- cftr: implicated via orthology, IEA based on CFTR (Hsa)
- adipor2 (adiponectin receptor 2): marker via orthology, IEA based on Adipor2 (Rno)
- abo: implicated via orthology, IEA based on ABO (Hsa)
- cs (citrate synthase): marker via orthology, IEA based on Cs (Rno)
- pck2: marker via orthology, IEA based on Pck2 (Rno)
- LOC108644500: marker via orthology, IEA based on Icam1 (Rno)
- LOC100497762: marker via orthology, IEA based on C3 (Rno)
- fut1: implicated via orthology, IEA based on FUT2 (Hsa)
- slc35a2: implicated via orthology, IEA based on srf-3 (Cel)
- nos2: marker via orthology, IEA based on Nos2 (Rno)
- serpinc1 (serpin peptidase inhibitor, clade C (antithrombin), member 1): implicated via orthology, IEA based on SERPINC1 (Hsa), Serpinc1 (Rno) | marker via orthology, IEA based on Serpinc1 (Rno)
- ifng: marker via orthology, IEA based on Ifng (Rno)
- XB5960289: implicated via orthology, IEA based on FCGR2A (Hsa)
- il6: marker via orthology, IEA based on Il6 (Rno)
- f12: marker via orthology, IEA based on F12 (Rno)
- MGC108147: marker via orthology, IEA based on Crp (Rno)
- hsf1: implicated via orthology, IEA based on Hsf1 (Rno)
- cysltr1: marker via orthology, IEA based on CYSLTR1 (Hsa)
- cfh (complement factor H): implicated via orthology, IEA based on CFH (Hsa)
- LOC100491742: implicated via orthology, IEA based on ABO (Hsa)
- f2: marker via orthology, IEA based on F2 (Hsa), F2 (Rno); IEA based on F2 (Hsa) | implicated via orthology, IEA based on F2 (Rno)
- ren: marker via orthology, IEA based on Ren (Rno)

Disease: bacterial infectious disease
A disease by infectious agent that results in infection, has material basis in Bacteria.
Identifier: DOID:104
Synonyms: bacterial infection; bacterial infections
Parent terms: is a Bacterial Infections and Mycoses
Child terms with annotated genes: bacterial sepsis (3); primary bacterial infectious disease (224); commensal bacterial infectious disease (46); opportunistic bacterial infectious disease (15); infective endocarditis (3); urinary tract infection (17); pelvic inflammatory disease (10); osteomyelitis (11); dental caries (8); bacterial vaginosis (1); bacterial gastritis (5); periodontitis (77); rheumatic myocarditis (4); Spirochaetales Infections (27); Central Nervous System Bacterial Infections (38); Gram-Positive Bacterial Infections (224); Bacterial Skin Diseases (15); Sexually Transmitted Diseases (160); Bacterial Eye Infections (9); Bacterial Lung Diseases (48); Gram-Negative Bacterial Infections (72)
